# extrinsic component of endosome membrane (GO:0031313)

Organism: Mus musculus
Source: miEAA, GO Annotations indirect mature

microRNAs (5):
mmu-miR-24-3p mmu-miR-335-3p mmu-miR-34b-5p mmu-miR-380-3p mmu-miR-7b-5p
